Carica papaya: curated Gene Ontology annotations
Source: UniProt-GOA
Evidence codes: EXP inferred from experiment; IDA direct assay; IPI physical interaction; ISS sequence or structural similarity

cellular detoxification (biological process, GO:1990748)
- Q96386 (Metallothionein-like protein type 3): involved in, ISS

phosphatidylcholine catabolic process (biological process, GO:0034638)
- PLD1 (Phospholipase D alpha 1): involved in, IDA PMID:22450361

extracellular region (cellular component, GO:0005576)
- P86276 (GDSL esterase/lipase): located in, ISS

vacuole (cellular component, GO:0005773)
- P85084 (Endochitinase): located in, ISS

D-type glycerophospholipase activity (molecular function, GO:0004630)
- PLD1: enables, EXP PMID:22450361

endochitinase activity (molecular function, GO:0008843)
- P85084: enables, EXP PMID:17115118

methionine adenosyltransferase activity (molecular function, GO:0004478)
- SAMS (S-adenosylmethionine synthase): enables, ISS

protein binding (molecular function, GO:0005515)
- P00784 (Papain): enables, IPI with UniProtKB:P01040 PMID:11152132

serpin family protein binding (molecular function, GO:0097655)
- P00784: enables, IPI with UniProtKB:P29508 PMID:21383048
